microRNA set: NONHSAG021839
Species: Homo sapiens
Database: miEAA, NPInter mature

microRNAs (4):
- hsa-miR-330-3p
- hsa-miR-199b-5p
- hsa-miR-199a-5p
- hsa-miR-216a-3p
